Phenotype: increased hepatoblast apoptosis
Species: Mus musculus
Database: Mouse Genome Informatics, Mammalian Phenotype annotations of single-gene genotypes
Description: increase in the number of hepatoblasts undergoing programmed cell death
Identifier: MP:0012244
Parent terms: is a increased apoptosis; is a abnormal hepatoblast physiology

Genes whose perturbation gives this phenotype (1):
- Raf1 (Raf1 proto-oncogene, serine/threonine kinase): Raf1<tm1Bacc>/Raf1<tm1Bacc> PMID:11296228
